Organism: Homo sapiens
Source: Harmonizome dataset GO Cellular Component Annotations 2023
Set type: cellular component
Association: gene-cellular component associations from curated gene annotations
Measurement: association by literature curation

Genes (19):
- MDN1 (midasin AAA ATPase 1)
- NOC2L (NOC2 like nucleolar associated transcriptional repressor)
- FTSJ3 (FtsJ RNA 2'-O-methyltransferase 3)
- ZNF622 (zinc finger protein 622)
- MRTO4 (MRT4 homolog, ribosome maturation factor)
- NEDD4 (NEDD4 E3 ubiquitin protein ligase)
- NIP7 (nucleolar pre-rRNA processing protein NIP7)
- WDR74 (WD repeat domain 74)
- LAS1L (LAS1 like ribosome biogenesis factor)
- EBNA1BP2 (EBNA1 binding protein 2)
- BOP1 (BOP1 ribosomal biogenesis factor)
- PPAN (peter pan homolog)
- RRP15 (ribosomal RNA processing 15 homolog)
- EIF6 (eukaryotic translation initiation factor 6)
- WDR12 (WD repeat domain 12)
- PES1 (pescadillo ribosomal biogenesis factor 1)
- RRS1 (regulator of ribosome synthesis 1)
- NSA2 (NSA2 ribosome biogenesis factor)
- MAK16 (MAK16 homolog)

Set: preribosome, large subunit precursor
A preribosomal complex consisting of 27SA, 27SB, and/or 7S pre-rRNA, 5S rRNA, ribosomal proteins including late-associating large subunit proteins, and associated proteins; a precursor of the eukaryotic cytoplasmic large ribosomal subunit. (Gene Ontology, GO_0030687)
Link: http://amigo.geneontology.org/amigo/term/GO:0030687
